Organism: Bos taurus
Source: Gene Ontology annotations
Aspect: biological process
Evidence codes: IEA electronic annotation

Genes annotated directly (2):
- PLXNA3 (plexin A3): involved in, IEA
- PLXNA4 (plexin A4): involved in, IEA

GO term: branchiomotor neuron axon guidance
The process in which a branchiomotor neuron growth cone is directed to a specific target site. Branchiomotor neurons are located in the hindbrain and innervate branchial arch-derived muscles that control jaw movements, facial expression, the larynx, and the pharynx.
Identifier: GO:0021785
Synonyms: BMN axon guidance; branchial motor axon guidance; special visceral motor neuron axon guidance
Parent terms: is a motor neuron axon guidance
